Transcription factor: ZNF585B (zinc finger protein 585B)
Species: Homo sapiens
Database: ChEA3, Enrichr query co-occurrence library
Content: the 300 genes that most often appear with the factor in gene lists submitted for enrichment analysis

Co-occurring genes (299):
EGR1 ZNF585A NCOA3 ZNF528 HHAT ZNF568 ZNF493 LRIG1 AURKB HOOK2 ZNF573 ZNF615 ZNF529 PXDN ZFP14 ZNF875 FGFR1 FOS ZNF260 ZNF320 GDF15 DDIT4 ZNF829 ZNF91 ZNF607
ZNF570 ZNF566 ZNF420 SLFN5 CADPS2 ZNF571 ZNF350 ZNF383 ZNF793 ZNF83 ZNF772 ZNF649 ZNF227 SMIM29 IL6R ZNF790 ZNF569 ZNF404 JUN ZNF567 ZNF382 ZNF577 CHD6 ZNF605 ZNF234
ZNF345 FANCA ABCA1 DLEC1 ARID5B ZNF506 ZNF253 THBS1 CELSR1 DPYSL2 ZNF43 PDPK1 ZNF117 CDK6 ZNF347 LCOR ZNF226 ZNF850 ZNF737 ZNF780B KAT6B KLHL24 CREBRF PDE4DIP POLR1G
ABCB1 ZNF626 SLC7A11 SLC2A3 ZFP28 SRCAP SATB1 ZFHX3 YPEL2 DDR2 BHLHE40 ZFP3 PIGU MAML2 PCDHB16 DUSP5 ZNF432 MELTF VCAN BCL2 HOOK1 PKN1 LPAR1 ZNF551 ZNF28
CTDSP2 SESN3 PRKCSH TXNIP SMAD3 ZNF329 PIK3R1 ZNF606 ZNF468 KDM6B HIVEP2 ZNF140 NR3C1 NFIB MLF2 VSIG2 ATXN1 ZNF45 ZNF284 ARHGAP42 ZNF461 NIBAN1 AKT3 NFIA MTUS1
ZNF736 ID3 PAG1 ANTXR2 ZFP30 ZBTB38 ZNF608 ZNF808 CDKN1A AHNAK POPDC1 CXCL8 ZNF160 ZNF85 PLPPR3 SERPINB8 BACH2 FOXP1 HMOX1 JMY ZNF184 TP53INP1 ZNF93 TRANK1 STC2
ID2 KLF6 VEGFA ZNF268 ZNF264 ZNF841 CITED2 ZNF331 ZNF266 ZNF681 DST TGFBR3 NRP1 ARRDC3 LAMP3 ZNF224 ZNF701 CCND1 CHD9 TRIB2 DPYSL3 PMAIP1 KLF9 ZNF616 ZNF470
AHNAK2 PTP4A3 ZNF680 KLF4 ADD3 ZNF84 ZNF613 CFLAR ARRDC4 TCP11L2 ZNF300 ZNF544 SP100 PDE4D C3 ZNF33A ZNF527 LIFR BTG2 ATP8A1 CD44 STAT1 FYN PTCH1 RUNX2
ZNF175 ZNF429 ZKSCAN1 VAV3 TNRC6C BCL6 ZNF594 MAP1B CARD8 ZNF827 ZNF611 RPRD2 DHX8 NT5E UTRN GNPDA1 HEXIM1 FADS1 ZNF283 ZNF426 ZNF134 SYNE3 HECA ATP10D OGT
NRIP1 DUSP12 NEURL1 RESF1 ZNF486 PHF21A ZFHX4 CDK14 FZD9 CNKSR3 PHLDA1 JUP RHOB RUNX1 ZNF75A ZNF285 DUSP4 SLC7A5 TSC22D3 SGK1 JARID2 EPHA4 TET2 GABARAPL1 SORL1
ZNF107 ZNF441 ZNF417 ZNF100 CYP21A2 PHC3 CHEK2 PAIP2B NFAT5 BTG1 FBXO32 MYC NDRG1 ZNF667 ZNF532 ZNF559 SLC40A1 CHAC1 CXCL10 TNRC6B ZFP36L2 RNF141 ZNF704 EFNA2 RGS16
BAZ2B PNRC1 ERRFI1 IRS2 SYNE1 ZFP36L1 LMO7 TRIB1 FEM1C BAMBI KANK1 FTH1 NBEA INSR SAMD4A ZNF502 ZNF844 ATP8B2 CPA4 PLPP3 HIVEP3 IL6ST LRATD2 METAP2
